# SARS-CoV perturbation; 311 Down Genes from GEN3VA; Human bronchial epithelial 2B4 cells; Accession: GSE17400 Platform: GPL570; Entry 4

Organism: Homo sapiens
Source: Enrichr library COVID-19 Related Gene Sets 2021
Set type: gene sets from coronavirus studies: infection signatures, host interactors and screen hits
Resource: https://maayanlab.cloud/covid19/

Genes (233):
CCDC142, PRRC2C, RFX7, ANKRD36B, GUCA2B, TET2, ZNF223, FAM110C, TMEM207, XAF1, TMC5, RSF1, ATRX, GLIS3, EGR2, MOGAT1, CDX2, HOXA6, MAGEA12, TGS1, CCDC186, EIF5B, ANKRD36C, RASEF, KLF13,
PCYOX1, LINGO2, TAF1A, BBS4, CP, TMEM184A, SLC25A36, ABLIM1, TEAD1, CISD1, CEP290, SDAD1, DCST2, TNFSF10, ORC6, MMEL1, RBM41, PLEKHA4, TCEAL3, ASPM, GCKR, SMC3, CLDN2, SSX5, RNF145,
GNG12, CCDC160, ZNF367, ZBED6, MIA2, SMAD5, TPR, GPAM, RP9, ALYREF, FBXO33, TGFBR3, KPNB1, GLP2R, ARC, ACTA1, BTK, NCOA3, TOP2A, TMEM238, KIF21A, PSRC1, COA7, CSTA, BCO1,
FAM114A1, MEIS2, CYP11B2, BBX, SYNJ2BP, ANKRD1, RASL10A, SLC9A2, MT-ND6, BLTP2, RPL38, LENG9, TLCD2, CNNM3, SMAD9, RSRC1, PRRT2, CCL26, FMNL2, GOLGA8A, DNAJC22, SEMG1, MTPN, HECTD1, C8G,
EP300, CRYGA, SECISBP2L, CSNK1G1, CCIN, SPC25, CDCA7, CAPSL, ANKRD12, CDC42BPA, SLFN13, PPIG, GINM1, TRIP13, THRAP3, INSL5, KIF1A, SLFN5, CUEDC1, STAC3, IFI6, RASSF10, EIF3C, BLID, DEFB123,
EXO1, GINS1, AGBL2, NPW, NFAT5, DEFB132, TMEM88, NCAPG, LTN1, ONECUT2, KIF15, ATOH1, HINT3, LHFPL3, MYOD1, LMNB1, LIMA1, RBM27, FOXC1, VPS13B, TMEM181, ATAD5, SCAMP1, NFIC, TM6SF1,
BOD1L1, HNRNPL, FAM111B, GLT1D1, CWC27, SLX4IP, SHCBP1, ADAT1, TAF15, MLEC, TTC14, BMPER, CLCN5, RBM43, KIF18B, THOC2, SLC16A7, ESCO1, PKMYT1, HELLS, GAS2L3, TRIM59, NPSA, TSPAN7, AASS,
LMO2, PTMA, PRAC2, HOOK1, HPS5, TRIM73, ADAMTSL2, GOLGA2, GBP2, TRPV1, CCNA2, ST6GALNAC6, TLR3, TOP1, SMG1, NAA25, PKHD1L1, P2RY1, HERC1, NUSAP1, PDCD7, CAPN12, PSD3, FNIP1, NFKBIZ,
ZNF442, MYH10, SAMD9L, SOSTDC1, EHBP1, NPIPB3, NDUFS1, TMEM151A, TTC3, IFNE, CRYGD, UHMK1, SRRM2, DYNC1H1, RFWD3, DGKH, MRGPRF, HDAC9, FOLR1, RASSF6, BBOX1, UBN1, PPP1R10, SPC24, ZNF567,
USP10, CTSO, PNISR, SMC5, RSRP1, PLTP, CST9L, MFHAS1

Study: GSE17400
